Set: Interleukin-21 signaling
Species: Homo sapiens
Database: Harmonizome dataset Reactome Pathways 2024
Link: https://reactome.org/PathwayBrowser/#/R-HSA-9020958
Set type: pathway
Association: protein-pathway associations from curated pathways
Measurement: association by literature curation

Genes (10):
JAK3 STAT3 STAT5B IL21R IL21 STAT1 JAK1 STAT5A STAT4 IL2RG
